sleep apnea
Homo sapiens, Harmonizome dataset DISEASES Text-mining Gene-Disease Association Evidence Scores

A sleep disorder characterized by repeated cessation and commencing of breathing that repeatedly disrupts sleep. (Human Disease Ontology, DOID_0050847)

Set type: disease
Association: gene-disease associations from automated text-mining of biomedical literature
Measurement: association by text-mining

Genes (23):
- NPPB (natriuretic peptide B)
- KCNK3 (potassium two pore domain channel subfamily K member 3)
- IK (IK cytokine)
- NPPA (natriuretic peptide A)
- NOTO (notochord homeobox)
- TIMELESS (timeless circadian regulator)
- KCNK9 (potassium two pore domain channel subfamily K member 9)
- ARID1B (AT-rich interaction domain 1B)
- COX8A (cytochrome c oxidase subunit 8A)
- KLK15 (kallikrein related peptidase 15)
- CHRM3 (cholinergic receptor muscarinic 3)
- CPB1 (carboxypeptidase B1)
- CCNA2 (cyclin A2)
- TACR1 (tachykinin receptor 1)
- MAOA (monoamine oxidase A)
- ATXN3 (ataxin 3)
- NOS2 (nitric oxide synthase 2)
- FGFR3 (fibroblast growth factor receptor 3)
- LMNA (lamin A/C)
- CRP (C-reactive protein)
- CST3 (cystatin C)
- IGF1 (insulin like growth factor 1)
- EDN1 (endothelin 1)
